Organism: Nakaseomyces glabratus CBS 138
Source: Gene Ontology annotations
Aspect: molecular function
Evidence codes: IEA electronic annotation

Genes annotated directly (1):
- CAGL0J03696g: enables, IEA

GO term: histone H3K4 acetyltransferase activity
Catalysis of the reaction: acetyl-CoA + histone H3 L-lysine (position 4) = CoA + histone H3 N6-acetyl-L-lysine (position 4).
Identifier: GO:0044016
Synonyms: histone acetylase activity (H3-K4 specific); histone acetyltransferase activity (H3-K4 specific); histone H3-K4 acetyltransferase activity; histone lysine N-acetyltransferase activity (H3-K4 specific)
Parent terms: is a histone H3 acetyltransferase activity
